Gene list: MP_ABSENT_URETERIC_BUD
Species: Mus musculus
Database: MSigDB 2026.2.Mm, Mammalian Phenotype Ontology
Description: absence of the epithelial swelling on the Wolffian duct that elongates to invade the adjacent metanephric mesenchyme
Exact source: MP:0010978

Members (8):
Osr1, Gdf11, Gfra1, Gata3, Eya1, Pax2, Gdnf, Lamc1
